Organism: Homo sapiens
Source: Enrichr library lncHUB lncRNA Co-Expression
Set type: genes whose expression correlates most with the named gene across public RNA-seq samples
Resource: https://amp.pharm.mssm.edu/lnchub/

Genes (100):
- ACTL7A (actin like 7A)
- ACTL7B (actin like 7B)
- ACTL9 (actin like 9)
- ANKRD7 (ankyrin repeat domain 7)
- ANXA4 (annexin A4)
- ASB18 (ankyrin repeat and SOCS box containing 18)
- BOD1L2 (biorientation of chromosomes in cell division 1 like 2)
- BPIFA3 (BPI fold containing family A member 3)
- C10orf62 (chromosome 10 open reading frame 62)
- C16orf78 (chromosome 16 open reading frame 78)
- C16orf82 (chromosome 16 open reading frame 82)
- CATSPER4 (cation channel sperm associated 4)
- CBLL2 (Cbl proto-oncogene like 2)
- CCDC70 (coiled-coil domain containing 70)
- CCT8L2 (chaperonin containing TCP1 subunit 8 like 2)
- CETN1 (centrin 1)
- CFTR (CF transmembrane conductance regulator)
- CHST4 (carbohydrate sulfotransferase 4)
- CIMIP4 (ciliary microtubule inner protein 4)
- CRX (cone-rod homeobox)
- CST8 (cystatin 8)
- CTRB1 (chymotrypsinogen B1)
- CTRB2 (chymotrypsinogen B2)
- CYLC2 (cylicin 2)
- DAOA (D-amino acid oxidase activator)
- DDX4 (DEAD-box helicase 4)
- DEFB105A (defensin beta 105A)
- DEFB118 (defensin beta 118)
- DEPDC4 (DEP domain containing 4)
- DKKL1 (dickkopf like acrosomal protein 1)
- EXD1 (exonuclease 3'-5' domain containing 1)
- FAM221B (family with sequence similarity 221 member B)
- GJD4 (gap junction protein delta 4)
- GK2 (glycerol kinase 2)
- GLT6D1 (glycosyltransferase 6 domain containing 1)
- GOLGA6A (golgin A6 family member A)
- GOLGA6B (golgin A6 family member B)
- GOLGA6C (golgin A6 family member C)
- GOLGA6D (golgin A6 family member D)
- GOLGA8F (golgin A8 family member F)
- GOLGA8G (golgin A8 family member G)
- HMGB4 (high mobility group box 4)
- INS (insulin)
- INS-IGF2 (INS-IGF2 readthrough)
- IQCF1 (IQ motif containing F1)
- IQCF3 (IQ motif containing F3)
- IRGC (immunity related GTPase cinema)
- KIF2B (kinesin family member 2B)
- KIR3DX1 (killer cell immunoglobulin like receptor, three Ig domains X1 (pseudogene))
- KLHL10 (kelch like family member 10)
- LYPD4 (LY6/PLAUR domain containing 4)
- MOGAT1 (monoacylglycerol O-acyltransferase 1)
- NFILZ (NFIL3 like basic leucine zipper)
- NPC1L1 (NPC1 like intracellular cholesterol transporter 1)
- NR5A2 (nuclear receptor subfamily 5 group A member 2)
- NTMT2 (N-terminal Xaa-Pro-Lys N-methyltransferase 2)
- ONECUT2 (one cut homeobox 2)
- OR10K1 (olfactory receptor family 10 subfamily K member 1)
- OR2B3 (olfactory receptor family 2 subfamily B member 3)
- OR4K2 (olfactory receptor family 4 subfamily K member 2)
- OR5A1 (olfactory receptor family 5 subfamily A member 1)
- OR5AP2 (olfactory receptor family 5 subfamily AP member 2)
- OR5W2 (olfactory receptor family 5 subfamily W member 2)
- OR6S1 (olfactory receptor family 6 subfamily S member 1)
- OR8D1 (olfactory receptor family 8 subfamily D member 1)
- OR9Q1 (olfactory receptor family 9 subfamily Q member 1)
- PDHA2 (pyruvate dehydrogenase E1 subunit alpha 2)
- PGK2 (phosphoglycerate kinase 2)
- POM121L12 (POM121 transmembrane nucleoporin like 12)
- PPP3R2 (protein phosphatase 3 regulatory subunit B, beta)
- PRM1 (protamine 1)
- PRM2 (protamine 2)
- PROP1 (PROP paired-like homeobox 1)
- PRR30 (proline rich 30)
- PRSS37 (serine protease 37)
- RNF151 (ring finger protein 151)
- SCP2D1 (SCP2 sterol binding domain containing 1)
- SEC14L3 (SEC14 like lipid binding 3)
- SHOX (SHOX homeobox)
- SLC19A4P (solute carrier family 19 member 4, pseudogene)
- SLC35G3 (solute carrier family 35 member G3)
- SLC35G4 (solute carrier family 35 member G4)
- SLC35G5 (solute carrier family 35 member G5)
- SPAM1 (sperm adhesion molecule 1)
- SPATA3 (spermatogenesis associated 3)
- SPEM2 (SPEM family member 2)
- SUN5 (Sad1 and UNC84 domain containing 5)
- TAAR5 (trace amine associated receptor 5)
- TBPL2 (TATA-box binding protein like 2)
- TEX38 (testis expressed 38)
- TEX44 (testis expressed 44)
- TEX51 (testis expressed 51)
- TEX54 (testis expressed 54)
- TM4SF4 (transmembrane 4 L six family member 4)
- TMEM225 (transmembrane protein 225)
- TMEM271 (transmembrane protein 271)
- TRIM75 (tripartite motif containing 75)
- TSACC (TSSK6 activating cochaperone)
- UBQLN3 (ubiquilin 3)
- ZNRF4 (zinc and ring finger 4)

Gene set: LINC00661
